# phosphatidylinositol-3,4-bisphosphate binding

Organism: Candida albicans SC5314
Source: Gene Ontology annotations
Aspect: molecular function
Evidence codes: IBA biological aspect of ancestor

Binding to phosphatidylinositol-3,4-bisphosphate, a derivative of phosphatidylinositol in which the inositol ring is phosphorylated at the 3' and 4' positions.

Genes annotated directly (2):
- SLA2 (Sla2p): enables, IBA
- OPY1: enables, IBA

Identifier: GO:0043325
Parent terms: is a phosphatidylinositol bisphosphate binding
